Gene set: GOCC_DENDRITE_TERMINUS
Species: Mus musculus
Database: MSigDB 2026.2.Mm, GO cellular component
Description: dendrite terminus
Exact source: GO:0044292

Members (27):
- Grk3 (G protein-coupled receptor kinase 3)
- Rtn4 (reticulon 4)
- Cdkl5 (cyclin dependent kinase like 5)
- Grm1 (glutamate receptor, metabotropic 1)
- Ift20 (intraflagellar transport 20)
- Calb2 (calbindin 2)
- Ift57 (intraflagellar transport 57)
- Drd4 (dopamine receptor D4)
- Rgs7 (regulator of G protein signaling 7)
- Ift52 (intraflagellar transport 52)
- Mapk8ip1 (mitogen-activated protein kinase 8 interacting protein 1)
- Rgs11 (regulator of G-protein signaling 11)
- Taok2 (TAO kinase 2)
- Gpr179 (G protein-coupled receptor 179)
- Src (src proto-oncogene, non-receptor tyrosine kinase)
- Trpc2 (transient receptor potential cation channel, subfamily C, member 2)
- L1cam (L1 cell adhesion molecule)
- Hsp90aa1 (heat shock protein 90, alpha (cytosolic), class A member 1)
- Adcy3 (adenylate cyclase 3)
- Map2 (microtubule-associated protein 2)
- Omp (olfactory marker protein)
- Cobl (cordon-bleu WH2 repeat)
- Cyfip1 (cytoplasmic FMR1 interacting protein 1)
- Slc32a1 (solute carrier family 32 (GABA vesicular transporter), member 1)
- Ptch1 (patched 1)
- Smo (smoothened, frizzled class receptor)
- Hsp90ab1 (heat shock protein 90 alpha (cytosolic), class B member 1)
